microRNA set: KIAA1303
Species: Homo sapiens
Database: miEAA, NPInter mature

microRNAs (1):
hsa-miR-155-3p
